T helper(Th) cell, Salivary gland
Homo sapiens, CellMarker 2.0

Papers: Unique expansion of IL-21+ Tfh and Tph cells under control of ICOS identifies Sjögren's syndrome with ectopic germinal centres and MALT lymphoma. Annals of the rheumatic diseases 2020 (PMID 32963045)
Tissue: Salivary gland
Condition: normal

Marker genes (1):
- CD4 (CD4 molecule): experiment (PMID 32963045)
